microRNA set: CUUGCAG
Species: Sus scrofa
Database: miEAA, miRBase Seed family mature

microRNAs (1):
ssc-miR-9808-3p
